Phenotype: resistance to chemicals: decreased (sirolimus) (part 1 of 4)
Species: Saccharomyces cerevisiae S288C
Database: Saccharomyces Genome Database phenotype annotations
Parent terms: is a resistance to chemicals: decreased

Genes whose perturbation gives this phenotype (964):
- AAG1 (TORC1-signaling effector AAG1): null, classical genetics, minor increase in rapamycin sensitivity relative to wt PMID:38713053
- AAT2: null, systematic mutation set, sirolimus is rapamycin; weak sensitivity PMID:14661025
- ACT1: null, heterozygous diploid, systematic mutation set, sirolimus is rapamycin PMID:15883373
- ADA2: null, systematic mutation set, sirolimus is rapamycin PMID:15883373; null, classical genetics, sirolimus is rapamycin PMID:18616809
- ADH1: null, systematic mutation set, sirolimus is rapamycin; weak sensitivity PMID:14661025
- AIM26: null, systematic mutation set, sirolimus is rapamycin; weak sensitivity PMID:14661025
- AIM29: null, systematic mutation set, sirolimus is rapamycin PMID:15883373
- AIT1: null, systematic mutation set, sirolimus is rapamycin; weak sensitivity PMID:14661025
- AKR1: null, homozygous diploid, systematic mutation set, sirolimus is rapamycin; strong growth defect PMID:16729036
- ALG13: reduction of function, systematic mutation set, sirolimus is rapamycin PMID:23390603; null, systematic mutation set, sirolimus is rapamycin PMID:33690632
- ALG5: overexpression, competitive growth, sirolimus is rapamycin PMID:16415861
- ALR1: overexpression, competitive growth, sirolimus is rapamycin PMID:16415861
- ALY1: null, classical genetics, sirolimus is rapamycin PMID:20739461
- ALY2: null, classical genetics, sirolimus is rapamycin PMID:20739461
- AMF1: overexpression, competitive growth, sirolimus is rapamycin PMID:16415861
- ANP1: null, homozygous diploid, systematic mutation set, sirolimus is rapamycin; strong growth defect PMID:16729036; null, systematic mutation set, sirolimus is rapamycin PMID:33690632
- APC11: null, systematic mutation set, sirolimus is rapamycin PMID:33690632
- APC9: null, systematic mutation set, sirolimus is rapamycin PMID:21179023
- APE2: null, systematic mutation set, sirolimus is rapamycin; weak sensitivity PMID:14661025
- APJ1: null, classical genetics, sirolimus is rapamycin PMID:22851130
- APL2 (Apl2p): null, systematic mutation set, sirolimus is rapamycin PMID:15883373; null, systematic mutation set, sirolimus is rapamycin PMID:33690632
- APL4: overexpression, competitive growth, sirolimus is rapamycin PMID:16415861
- APL5: null, systematic mutation set, sirolimus is rapamycin PMID:21179023; null, homozygous diploid, systematic mutation set, sirolimus is rapamycin PMID:24360837; null, classical genetics, sirolimus is rapamycin PMID:34544285; 1 more
- APL6: null, homozygous diploid, systematic mutation set, sirolimus is rapamycin PMID:24360837
- APM1: null, systematic mutation set, sirolimus is rapamycin; weak sensitivity PMID:14661025; null, systematic mutation set, sirolimus is rapamycin PMID:15883373; null, systematic mutation set, sirolimus is rapamycin PMID:33690632
- APM2: overexpression, competitive growth, sirolimus is rapamycin PMID:16415861
- APM3: null, homozygous diploid, systematic mutation set, sirolimus is rapamycin PMID:24360837
- APQ12: null, systematic mutation set, sirolimus is rapamycin PMID:15883373; null, systematic mutation set, sirolimus is rapamycin PMID:33690632
- APQ13: null, homozygous diploid, systematic mutation set, sirolimus is rapamycin; strong growth defect PMID:16729036
- APS3: null, homozygous diploid, systematic mutation set, sirolimus is rapamycin PMID:24360837
- APT1 (adenine phosphoribosyltransferase APT1): null, systematic mutation set, sirolimus is rapamycin; weak sensitivity PMID:14661025
- AQY3: overexpression, competitive growth, sirolimus is rapamycin PMID:16415861
- ARF1: null, homozygous diploid, systematic mutation set, sirolimus is rapamycin PMID:24360837
- ARG80 (Arg80p): null, systematic mutation set, sirolimus is rapamycin; weak sensitivity PMID:14661025
- ARL1: null, systematic mutation set, sirolimus is rapamycin PMID:15883373; null, homozygous diploid, systematic mutation set, sirolimus is rapamycin PMID:24360837; null, classical genetics, elevated temperature (37°C), rapamycin sensitive at elevated temperature, indicative of a heat stress-dependent autophagy defect PMID:27462928; 1 more
- ARL3: null, systematic mutation set, sirolimus is rapamycin PMID:15883373; null, systematic mutation set, sirolimus is rapamycin PMID:21179023; null, homozygous diploid, systematic mutation set, sirolimus is rapamycin PMID:24360837; 1 more
- ARO1: null, systematic mutation set, sirolimus is rapamycin PMID:23445507
- ARO7: null, systematic mutation set, sirolimus is rapamycin PMID:33690632
- ARP1: null, systematic mutation set, sirolimus is rapamycin; weak sensitivity PMID:14661025
- ARP4: conditional, classical genetics, permissive temperature (25°C), sirolimus is rapamycin PMID:16672275; reduction of function, systematic mutation set, sirolimus is rapamycin PMID:23390603; null, systematic mutation set, sirolimus is rapamycin PMID:33690632
- ARP6: null, systematic mutation set, sirolimus is rapamycin PMID:15883373; null, systematic mutation set, sirolimus is rapamycin PMID:33690632
- ART10: overexpression, competitive growth, sirolimus is rapamycin PMID:16415861
- ARV1: null, systematic mutation set, sirolimus is rapamycin PMID:15883373; overexpression, competitive growth, sirolimus is rapamycin PMID:16415861
- ASA1: conditional, classical genetics, permissive temperature (30°C), sirolimus is rapamycin PMID:21552543; reduction of function, classical genetics, sirolimus is rapamycin PMID:22227188
- ASC1: null, systematic mutation set, sirolimus is rapamycin PMID:21179023
- ASE1: null, systematic mutation set, sirolimus is rapamycin PMID:21179023
- ASF1: null, classical genetics, sirolimus is rapamycin PMID:22553361
- ASH1: overexpression, competitive growth, sirolimus is rapamycin PMID:16415861
- ASI2: null, systematic mutation set, sirolimus is rapamycin; weak sensitivity PMID:14661025
- ATG10: null, systematic mutation set, sirolimus is rapamycin; moderate sensitivity PMID:14661025; null, systematic mutation set, sirolimus is rapamycin PMID:15883373
- ATG11: null, systematic mutation set, sirolimus is rapamycin PMID:33690632
- ATG15: null, systematic mutation set, sirolimus is rapamycin PMID:15883373
- ATG17: null, systematic mutation set, sirolimus is rapamycin PMID:15883373
- ATG18: overexpression, competitive growth, sirolimus is rapamycin PMID:16415861
- ATG22: null, systematic mutation set, sirolimus is rapamycin; weak sensitivity PMID:14661025
- ATG7 (Atg7p): null, systematic mutation set, sirolimus is rapamycin; weak sensitivity PMID:14661025
- ATG8: null, systematic mutation set, sirolimus is rapamycin; weak sensitivity PMID:14661025; null, classical genetics PMID:32160104
- ATP12: null, systematic mutation set, sirolimus is rapamycin PMID:15883373
- ATP14 (F1F0 ATP synthase subunit h): null, systematic mutation set, sirolimus is rapamycin; weak sensitivity PMID:14661025
- ATP15: null, systematic mutation set, sirolimus is rapamycin; moderate sensitivity PMID:14661025
- ATS1: null, systematic mutation set, sirolimus is rapamycin PMID:15883373
- ATX2: overexpression, competitive growth, sirolimus is rapamycin PMID:16415861
- AVO2: null, systematic mutation set, sirolimus is rapamycin PMID:21179023
- AZR1: overexpression, competitive growth, sirolimus is rapamycin PMID:16415861
- BAG7: overexpression, competitive growth, sirolimus is rapamycin PMID:16415861
- BCK1: null, systematic mutation set, sirolimus is rapamycin; moderate sensitivity PMID:14661025; null, homozygous diploid, systematic mutation set, sirolimus is rapamycin; strong growth defect PMID:16729036
- BDF1: null, systematic mutation set, sirolimus is rapamycin; moderate sensitivity PMID:14661025; null, systematic mutation set, sirolimus is rapamycin PMID:15883373; null, homozygous diploid, systematic mutation set, sirolimus is rapamycin; strong growth defect PMID:16729036
- BEM2: null, systematic mutation set, sirolimus is rapamycin PMID:15883373
- BEM3: null, systematic mutation set, sirolimus is rapamycin PMID:21179023
- BFR1: null, systematic mutation set, sirolimus is rapamycin; moderate sensitivity PMID:14661025; null, systematic mutation set, sirolimus is rapamycin PMID:15883373
- BIM1: reduction of function, systematic mutation set PMID:34663920
- BIT61: overexpression, competitive growth, sirolimus is rapamycin PMID:16415861
- BLM10: null, homozygous diploid, sirolimus is rapamycin PMID:22908043
- BMH1: null, systematic mutation set, sirolimus is rapamycin; moderate sensitivity PMID:14661025; null, homozygous diploid, systematic mutation set, sirolimus is rapamycin; moderate growth defect PMID:16729036
- BMH2: null, systematic mutation set, sirolimus is rapamycin; weak sensitivity PMID:14661025
- BNI1 (formin BNI1): null, systematic mutation set, sirolimus is rapamycin PMID:15883373
- BRE2: null, classical genetics, sirolimus is rapamycin PMID:11752412
- BRE5: null, systematic mutation set, sirolimus is rapamycin PMID:33690632
- BRL1: reduction of function, systematic mutation set, sirolimus is rapamycin PMID:23390603; null, systematic mutation set, sirolimus is rapamycin PMID:33690632
- BRO1: null, systematic mutation set, sirolimus is rapamycin PMID:15883373
- BRR1: null, systematic mutation set, sirolimus is rapamycin; weak sensitivity PMID:14661025
- BSD2: null, systematic mutation set, sirolimus is rapamycin PMID:15883373
- BST1: null, systematic mutation set, sirolimus is rapamycin PMID:15883373; null, homozygous diploid, systematic mutation set, sirolimus is rapamycin PMID:24360837; null, systematic mutation set, sirolimus is rapamycin PMID:33690632
- BUB1: null, classical genetics, YPD plates PMID:32328625
- BUB3: null, classical genetics, YPD plates PMID:32328625
- BUD14: null, systematic mutation set, sirolimus is rapamycin PMID:15883373
- BUD23: null, systematic mutation set, sirolimus is rapamycin; moderate sensitivity PMID:14661025
- BUD25: null, systematic mutation set, sirolimus is rapamycin; moderate sensitivity PMID:14661025; null, systematic mutation set, sirolimus is rapamycin PMID:33690632
- BUD27: overexpression, competitive growth, sirolimus is rapamycin PMID:16415861; null, homozygous diploid, systematic mutation set, sirolimus is rapamycin; strong growth defect PMID:16729036; null, classical genetics, weak sensitivity PMID:23459708
- BUD3: null, systematic mutation set, sirolimus is rapamycin PMID:21179023
- BUD32: null, systematic mutation set, sirolimus is rapamycin PMID:15883373; null, classical genetics, sirolimus is rapamycin PMID:20043226
- BUD8: overexpression, competitive growth, sirolimus is rapamycin PMID:16415861
- BUG1: null, systematic mutation set, sirolimus is rapamycin PMID:21179023
- BUR2: null, systematic mutation set, sirolimus is rapamycin PMID:33690632
- BXI1: overexpression, competitive growth, sirolimus is rapamycin PMID:16415861
- CAC2: null, systematic mutation set, sirolimus is rapamycin PMID:21179023
- CAF40 (CCR4-NOT core subunit CAF40): null, systematic mutation set, sirolimus is rapamycin PMID:15883373
- CAJ1 (Caj1p): overexpression, competitive growth, sirolimus is rapamycin PMID:16415861
- CAT8: null, systematic mutation set, sirolimus is rapamycin PMID:15883373
- CAX4: null, systematic mutation set, sirolimus is rapamycin PMID:15883373
- CCR4: null, classical genetics, sirolimus is rapamycin PMID:12395202; null, systematic mutation set, sirolimus is rapamycin; moderate sensitivity PMID:14661025; null, classical genetics, strong sensitivity; sirolimus is rapamycin PMID:19684113; 2 more
- CCZ1: null, systematic mutation set, sirolimus is rapamycin; moderate sensitivity PMID:14661025; null, systematic mutation set, sirolimus is rapamycin PMID:15883373; overexpression, competitive growth, sirolimus is rapamycin PMID:16415861
- CDC16 (anaphase promoting complex subunit CDC16): overexpression, competitive growth, sirolimus is rapamycin PMID:16415861
- CDC20: null, systematic mutation set, sirolimus is rapamycin PMID:33690632
- CDC24: null, systematic mutation set, sirolimus is rapamycin PMID:33690632
- CDC37: reduction of function, classical genetics PMID:40902971
- CDC40: null, systematic mutation set, sirolimus is rapamycin PMID:15883373; null, systematic mutation set, sirolimus is rapamycin PMID:33690632
- CDC42: overexpression, competitive growth, sirolimus is rapamycin PMID:16415861
- CDC50: null, systematic mutation set, sirolimus is rapamycin PMID:15883373
- CDC60: reduction of function, classical genetics, sirolimus is rapamycin PMID:22424774
- CDC73: null, systematic mutation set, sirolimus is rapamycin PMID:15883373; null, homozygous diploid, systematic mutation set, sirolimus is rapamycin PMID:24360837; null, systematic mutation set, sirolimus is rapamycin PMID:33690632
- CDC8: null, systematic mutation set, sirolimus is rapamycin PMID:33690632
- CDS1: reduction of function, systematic mutation set, sirolimus is rapamycin PMID:23390603; null, systematic mutation set, sirolimus is rapamycin PMID:33690632
- CHC1: null, classical genetics, sirolimus is rapamycin PMID:20043226
- CHL1: reduction of function, systematic mutation set PMID:34663920
- CHO1: null, systematic mutation set, sirolimus is rapamycin PMID:33690632
- CHO2: overexpression, competitive growth, sirolimus is rapamycin PMID:16415861
- CHS5: null, systematic mutation set, sirolimus is rapamycin; weak sensitivity PMID:14661025; null, systematic mutation set, sirolimus is rapamycin PMID:15883373; null, homozygous diploid, systematic mutation set, sirolimus is rapamycin; moderate growth defect PMID:16729036
- CIN8: null, systematic mutation set, sirolimus is rapamycin; weak sensitivity PMID:14661025; null, systematic mutation set, sirolimus is rapamycin PMID:15883373; null, systematic mutation set, sirolimus is rapamycin PMID:23445507
- CKA2: null, systematic mutation set, sirolimus is rapamycin PMID:15883373; null, homozygous diploid, systematic mutation set, sirolimus is rapamycin PMID:24360837; null, systematic mutation set, sirolimus is rapamycin PMID:33690632
- CKB1: null, classical genetics, sirolimus is rapamycin PMID:25631054
- CKB2: null, homozygous diploid, systematic mutation set, sirolimus is rapamycin; moderate growth defect PMID:16729036; null, classical genetics, sirolimus is rapamycin PMID:25631054
- CKI1: null, systematic mutation set, sirolimus is rapamycin PMID:21179023
- CLA4: null, systematic mutation set, sirolimus is rapamycin; weak sensitivity PMID:14661025; null, systematic mutation set, sirolimus is rapamycin PMID:15883373
- CLB2: null, systematic mutation set, sirolimus is rapamycin PMID:33690632
- CLB5: null, systematic mutation set, sirolimus is rapamycin PMID:15883373; null, homozygous diploid, systematic mutation set, sirolimus is rapamycin; strong growth defect PMID:16729036
- CLC1 (clathrin light chain CLC1): null, homozygous diploid, systematic mutation set, sirolimus is rapamycin; moderate growth defect PMID:16729036
- CMR3: null, systematic mutation set, sirolimus is rapamycin; weak sensitivity PMID:14661025
- CNL1: null, systematic mutation set, sirolimus is rapamycin PMID:15883373
- CNM67: null, systematic mutation set, sirolimus is rapamycin; weak sensitivity PMID:14661025; null, homozygous diploid, systematic mutation set, sirolimus is rapamycin; strong growth defect PMID:16729036
- COG3: null, heterozygous diploid, systematic mutation set, sirolimus is rapamycin PMID:24360837
- COG5: null, systematic mutation set, sirolimus is rapamycin PMID:21179023
- COS3: overexpression, competitive growth, sirolimus is rapamycin PMID:16415861
- COX15: null, systematic mutation set, sirolimus is rapamycin; weak sensitivity PMID:14661025
- CPA1: null, systematic mutation set, sirolimus is rapamycin PMID:23445507
- CSE2 (Cse2p): null, systematic mutation set, sirolimus is rapamycin PMID:15883373
- CSE4: null, systematic mutation set, sirolimus is rapamycin PMID:33690632
- CSL4: reduction of function, systematic mutation set, sirolimus is rapamycin PMID:23390603; null, systematic mutation set, sirolimus is rapamycin PMID:33690632
- CSM3: overexpression, competitive growth, sirolimus is rapamycin PMID:16415861
- CSR1: null, systematic mutation set, sirolimus is rapamycin; weak sensitivity PMID:14661025
- CSR2: null, systematic mutation set, sirolimus is rapamycin PMID:21179023
- CST6: null, systematic mutation set, sirolimus is rapamycin PMID:15883373; null, homozygous diploid, systematic mutation set, sirolimus is rapamycin PMID:24360837
- CTF18: null, systematic mutation set, sirolimus is rapamycin PMID:21179023
- CTF4: null, homozygous diploid, systematic mutation set, sirolimus is rapamycin; moderate growth defect PMID:16729036
- CTF8: null, systematic mutation set, sirolimus is rapamycin; moderate sensitivity PMID:14661025
- CTK1: null, systematic mutation set, sirolimus is rapamycin PMID:15883373
- CTK2: null, systematic mutation set, sirolimus is rapamycin PMID:33690632
- CTK3 (Ctk3p): null, homozygous diploid, systematic mutation set, sirolimus is rapamycin; moderate growth defect PMID:16729036; null, systematic mutation set, sirolimus is rapamycin PMID:33690632
- CTR9: null, classical genetics, sirolimus is rapamycin PMID:12395202; null, systematic mutation set, sirolimus is rapamycin PMID:33690632
- CUB1: overexpression, competitive growth, sirolimus is rapamycin PMID:16415861
- CUE4: null, systematic mutation set, sirolimus is rapamycin PMID:21179023
- CWH41: overexpression, competitive growth, sirolimus is rapamycin PMID:16415861
- CYB5: null, systematic mutation set, sirolimus is rapamycin PMID:15883373; null, homozygous diploid, systematic mutation set, sirolimus is rapamycin PMID:24360837
- CYK3: null, systematic mutation set, sirolimus is rapamycin PMID:21179023
- CYS4: null, systematic mutation set, sirolimus is rapamycin; weak sensitivity PMID:14661025
- DAP1: null, systematic mutation set, sirolimus is rapamycin PMID:15883373
- DBF2 (serine/threonine-protein kinase DBF2): null, systematic mutation set, sirolimus is rapamycin PMID:15883373
- DBP9: null, systematic mutation set, sirolimus is rapamycin PMID:33690632
- DCC1: null, systematic mutation set, sirolimus is rapamycin; weak sensitivity PMID:14661025
- DCR2: overexpression, competitive growth, sirolimus is rapamycin PMID:16415861
- DDE1: null, systematic mutation set, sirolimus is rapamycin PMID:15883373
- DEF1 (DNA damage-responsive RNA polymerase-degradation factor DEF1): null, systematic mutation set, sirolimus is rapamycin; weak sensitivity PMID:14661025
- DEG1: null, systematic mutation set, sirolimus is rapamycin; moderate sensitivity PMID:14661025; null, homozygous diploid, systematic mutation set, sirolimus is rapamycin; moderate growth defect PMID:16729036
- DFG16: null, systematic mutation set, sirolimus is rapamycin PMID:15883373
- DFG5: null, systematic mutation set, sirolimus is rapamycin PMID:15883373
- DFP2: null, systematic mutation set, sirolimus is rapamycin PMID:15883373
- DFP3 (DUP240 family protein): overexpression, competitive growth, sirolimus is rapamycin PMID:16415861
- DGK1: overexpression, competitive growth, sirolimus is rapamycin PMID:16415861
- DHH1: null, systematic mutation set, sirolimus is rapamycin PMID:15883373; null, homozygous diploid, systematic mutation set, sirolimus is rapamycin; moderate growth defect PMID:16729036; null, classical genetics, sirolimus is rapamycin PMID:20043226; 1 more
- DIA2 (DNA-binding SCF ubiquitin ligase subunit DIA2): null, systematic mutation set, sirolimus is rapamycin; moderate sensitivity PMID:14661025; null, systematic mutation set, sirolimus is rapamycin PMID:23445507
- DID2: null, systematic mutation set, sirolimus is rapamycin; weak sensitivity PMID:14661025
- DID4 (ESCRT-III subunit protein DID4): null, systematic mutation set, sirolimus is rapamycin; weak sensitivity PMID:14661025; null, systematic mutation set, sirolimus is rapamycin PMID:15883373; null, systematic mutation set, sirolimus is rapamycin PMID:33690632
- DNF1: null, systematic mutation set, sirolimus is rapamycin; weak sensitivity PMID:14661025
- DNF2: null, systematic mutation set, sirolimus is rapamycin PMID:15883373
- DOA4: null, systematic mutation set, sirolimus is rapamycin; weak sensitivity PMID:14661025; null, systematic mutation set, sirolimus is rapamycin PMID:15883373
- DOP1: reduction of function, systematic mutation set, sirolimus is rapamycin PMID:23390603; null, systematic mutation set, sirolimus is rapamycin PMID:33690632
- DOT6: null, systematic mutation set, sirolimus is rapamycin PMID:21179023
- DPB3: null, systematic mutation set, sirolimus is rapamycin PMID:15883373
- DPH1: null, systematic mutation set, sirolimus is rapamycin; moderate sensitivity PMID:14661025
- DRS2: null, systematic mutation set, sirolimus is rapamycin PMID:15883373; null, classical genetics, sirolimus is rapamycin PMID:20043226; null, systematic mutation set, sirolimus is rapamycin PMID:33690632
- DST1: null, systematic mutation set, sirolimus is rapamycin PMID:15883373; null, homozygous diploid, systematic mutation set, sirolimus is rapamycin PMID:24360837; null, systematic mutation set, sirolimus is rapamycin PMID:33690632
- DUF1: null, homozygous diploid, systematic mutation set, sirolimus is rapamycin; strong growth defect PMID:16729036
- DUT1: reduction of function, systematic mutation set, sirolimus is rapamycin PMID:23390603; null, systematic mutation set, sirolimus is rapamycin PMID:33690632
- DYN1: null, systematic mutation set, sirolimus is rapamycin; weak sensitivity PMID:14661025
- EAF1: null, systematic mutation set, sirolimus is rapamycin; moderate sensitivity PMID:14661025; null, classical genetics, sirolimus is rapamycin PMID:18212047
- EAF3: null, classical genetics PMID:34694912
- EAF5: null, classical genetics PMID:34694912
- EAF6 (Eaf6p): null, classical genetics PMID:34694912
- EAF7: overexpression, competitive growth, sirolimus is rapamycin PMID:16415861; null, systematic mutation set, sirolimus is rapamycin PMID:21179023; null, classical genetics PMID:34694912
- EAP1: null, systematic mutation set, sirolimus is rapamycin PMID:15883373
- ECM22: reduction of function, systematic mutation set PMID:34663920
- ECM33: null, systematic mutation set, sirolimus is rapamycin PMID:15883373; null, systematic mutation set, sirolimus is rapamycin PMID:33690632
- ECM8: null, systematic mutation set, sirolimus is rapamycin; moderate sensitivity PMID:14661025
- EDE1: null, systematic mutation set, sirolimus is rapamycin; weak sensitivity PMID:14661025; null, homozygous diploid, systematic mutation set, sirolimus is rapamycin; strong growth defect PMID:16729036
- EFR3: overexpression, competitive growth, sirolimus is rapamycin PMID:16415861
- EGO2: null, classical genetics PMID:26206314; null, classical genetics, sirolimus is rapamycin PMID:33690632; null, systematic mutation set, sirolimus is rapamycin PMID:33690632
- ELG1: overexpression, competitive growth, sirolimus is rapamycin PMID:16415861
- ELO2: null, systematic mutation set, sirolimus is rapamycin PMID:15883373; null, systematic mutation set, sirolimus is rapamycin PMID:21179023
- ELO3: null, systematic mutation set, sirolimus is rapamycin PMID:21179023
- ELP2: null, systematic mutation set, sirolimus is rapamycin PMID:15883373; overexpression, competitive growth, sirolimus is rapamycin PMID:16415861; null, systematic mutation set, sirolimus is rapamycin PMID:33690632
- ELP3: null, systematic mutation set, sirolimus is rapamycin PMID:15883373; null, homozygous diploid, systematic mutation set, sirolimus is rapamycin; moderate growth defect PMID:16729036; null, systematic mutation set, sirolimus is rapamycin PMID:23445507; 1 more
- ELP6: null, systematic mutation set, sirolimus is rapamycin PMID:15883373
- EMA17: null, systematic mutation set, sirolimus is rapamycin; weak sensitivity PMID:14661025; null, systematic mutation set, sirolimus is rapamycin PMID:33690632
- ENV7: null, systematic mutation set, sirolimus is rapamycin; weak sensitivity PMID:14661025
- EOS1: null, homozygous diploid, systematic mutation set, sirolimus is rapamycin; moderate growth defect PMID:16729036; null, systematic mutation set, sirolimus is rapamycin PMID:21179023
- EPL1: reduction of function, classical genetics, sirolimus is rapamycin PMID:12782659
- EPS1 (protein disulfide isomerase EPS1): null, systematic mutation set, sirolimus is rapamycin PMID:15883373; null, systematic mutation set, sirolimus is rapamycin PMID:33690632
- ERG13: reduction of function, systematic mutation set, sirolimus is rapamycin PMID:23390603; null, systematic mutation set, sirolimus is rapamycin PMID:33690632
- ERG2: null, systematic mutation set, sirolimus is rapamycin; weak sensitivity PMID:14661025; null, systematic mutation set, sirolimus is rapamycin PMID:21179023; null, systematic mutation set, sirolimus is rapamycin PMID:33690632
- ERG20: null, systematic mutation set, sirolimus is rapamycin PMID:33690632
- ERG24: null, homozygous diploid, systematic mutation set, sirolimus is rapamycin; moderate growth defect PMID:16729036
- ERG26: null, systematic mutation set, sirolimus is rapamycin PMID:33690632
- ERG3: null, systematic mutation set, sirolimus is rapamycin; moderate sensitivity PMID:14661025; null, homozygous diploid, systematic mutation set, sirolimus is rapamycin; strong growth defect PMID:16729036; null, systematic mutation set, sirolimus is rapamycin PMID:21179023; 1 more
- ERG4: null, systematic mutation set, sirolimus is rapamycin; weak sensitivity PMID:14661025; null, systematic mutation set, sirolimus is rapamycin PMID:15883373; null, systematic mutation set, sirolimus is rapamycin PMID:33690632
- ERG5: null, systematic mutation set, sirolimus is rapamycin; weak sensitivity PMID:14661025; null, systematic mutation set, sirolimus is rapamycin PMID:15883373; null, systematic mutation set, sirolimus is rapamycin PMID:21179023; 2 more
- ERG6: null, systematic mutation set, sirolimus is rapamycin; weak sensitivity PMID:14661025
- ERO1: overexpression, competitive growth, sirolimus is rapamycin PMID:16415861
- ERV14 (cornichon family protein): null, systematic mutation set, sirolimus is rapamycin PMID:15883373
- ESA1 (NuA4 histone acetyltransferase complex catalytic subunit ESA1): null, systematic mutation set, sirolimus is rapamycin PMID:33690632
- ETR1 (enoyl-): null, systematic mutation set, sirolimus is rapamycin PMID:33690632
- FAB1: activation, classical genetics, elevated temperature (37°C), increased resistance to rapamycin under moderate heat stress PMID:40741910
- FAF1: null, systematic mutation set, sirolimus is rapamycin PMID:33690632
- FAR11: null, systematic mutation set, sirolimus is rapamycin PMID:15883373
- FAR8: null, systematic mutation set, sirolimus is rapamycin PMID:15883373
- FBA1: null, systematic mutation set, sirolimus is rapamycin PMID:33690632
- FEN2: overexpression, competitive growth, sirolimus is rapamycin PMID:16415861
- FES1 (Hsp70 nucleotide exchange factor FES1): null, systematic mutation set, sirolimus is rapamycin PMID:33690632
- FET4: overexpression, competitive growth, sirolimus is rapamycin PMID:16415861
- FIG4 (phosphatidylinositol-3,5-bisphosphate 5-phosphatase): null, systematic mutation set, sirolimus is rapamycin; weak sensitivity PMID:14661025; null, classical genetics, enhanced sensitivity to rapamycin at all temperatures tested PMID:40741910
- FMC1: null, systematic mutation set, sirolimus is rapamycin PMID:15883373
- FPR1: null, homozygous diploid, systematic mutation set, sirolimus is rapamycin; strong growth defect PMID:16729036
- FPS1: null, homozygous diploid, systematic mutation set, sirolimus is rapamycin; moderate growth defect PMID:16729036
- FRE5: overexpression, competitive growth, sirolimus is rapamycin PMID:16415861
- FRE7 (putative ferric-chelate reductase): overexpression, competitive growth, sirolimus is rapamycin PMID:16415861
- FRK1: overexpression, competitive growth, sirolimus is rapamycin PMID:16415861
- FUM1: null, systematic mutation set, sirolimus is rapamycin; weak sensitivity PMID:14661025
- FUN12: null, systematic mutation set, sirolimus is rapamycin; moderate sensitivity PMID:14661025
- FUS3 (mitogen-activated serine/threonine-protein kinase FUS3): overexpression, competitive growth, sirolimus is rapamycin PMID:16415861
- FYV10: null, classical genetics, sirolimus is rapamycin; hypersensitive PMID:17986252
- FYV6: null, systematic mutation set, sirolimus is rapamycin PMID:33690632
- FZF1 (Fzf1p): overexpression, competitive growth, sirolimus is rapamycin PMID:16415861
- GAA1: null, systematic mutation set, sirolimus is rapamycin PMID:33690632
- GAS1: null, homozygous diploid, systematic mutation set, sirolimus is rapamycin; moderate growth defect PMID:16729036; null, systematic mutation set, sirolimus is rapamycin PMID:21179023; null, systematic mutation set, sirolimus is rapamycin PMID:33690632
- GAS5: null, systematic mutation set, sirolimus is rapamycin PMID:15883373
- GBP2: overexpression, competitive growth, sirolimus is rapamycin PMID:16415861
- GCD2 (translation initiation factor eIF2B subunit delta): reduction of function, systematic mutation set, sirolimus is rapamycin PMID:23390603; null, systematic mutation set, sirolimus is rapamycin PMID:33690632
- GCN5: null, classical genetics, sirolimus is rapamycin PMID:18616809
- GCR2: overexpression, competitive growth, sirolimus is rapamycin PMID:16415861
- GCS1: null, systematic mutation set, sirolimus is rapamycin PMID:21179023
- GCV2: null, systematic mutation set, sirolimus is rapamycin; weak sensitivity PMID:14661025
